Organism: Homo sapiens
Source: ChEA3 tissue library, retina
Content: genes co-expressed with the factor in samples of this tissue

Co-expressed genes (300):
SNAP91, ABLIM2, PTPRN2, RIMKLA, DIRAS2, DNAJC27, MADD, GABRG2, PCBP3, NRXN2, AMIGO1, TSPAN7, PACSIN1, DNAJC6, SNAP25, PTPRN, AMPH, SLC8A3, DNM1, ARHGAP32, NCOA1, SMAP2, RNF157, SH3GL2, NECAP1,
ZFR2, DNAJC18, NAPB, FAIM2, TUB, CAMK1D, ANK3, TCERG1L, HCN1, MAP7D2, GPR158, KCNH2, CPNE6, BICRAL, PCSK2, SNCB, NDRG4, RP11-96L14.7, UBE2QL1, DNM3, TCEAL6, SLC24A2, DTX1, SUSD4, ELMOD1,
MAP2, CCDC136, GNAZ, AGAP1, ATP6V0A1, SPOCK2, RCAN2, NEBL, SLC6A1, PHF24, DRD1, RTN4RL1, CALB2, ENO2, CIPC, GUCY1B1, MAPK8IP2, SCAMP5, LHFPL4, SGIP1, KCND3, ATP8A2, PAIP2B, PGBD5, RASGRF1,
VSTM2A, CDS1, CHRNB2, ARL3, PWWP2A, DSCAML1, SYNGR1, AKAP11, SYN2, KCNK9, HPCAL4, TAFA3, NSF, SLC24A3, TMCC2, SULT4A1, CNRIP1, AP3M2, ADCY8, ESRRG, CNST, JPH3, RAB3C, ACHE, HIPK1,
STXBP1, ASB8, SLC32A1, POU6F1, EPHB6, CHGB, MTUS1, CASZ1, ABCG4, GNAO1, RAP1GAP, ABHD10, CAMK2B, NGRN, ARR3, DRD2, TCEAL2, SYT1, APBA1, UNC5A, SLC24A4, KLC1, MAK, SEPTIN4, ATP1A3,
OPN1SW, PEX5L, GAREM1, KCNIP2, ARHGAP44, HLF, DOK6, RAB3A, SMIM45, CEP120, RUNDC3A, SLC35F1, VDAC1, NGB, LONRF2, PLPP7, GNB5, HSPA12A, GPRASP1, ANKRD33, PHYHIPL, DYNC1I1, SYNDIG1L, FRY, MCF2,
CKB, LRTM1, OXR1, PLEKHB1, PPP2R5B, PSD, CPEB3, FAM120B, OPN1LW, OR13J1, ALDOC, RERE, SNPH, CHD5, SCRN1, CDKL2, PDE6G, GABRR1, CHRNA4, MYO5A, NEURL1, EIF4E1B, CTBP2, SPOCK3, ATP6V1G2,
CNTNAP2, STK35, ANKS1A, PCP4L1, SPTB, SYT3, GABRB3, PLEKHM3, MOAP1, REEP2, EZH1, NEFL, PABPC1L2B, FAM222A, DPF3, GRIK1, DLGAP2, AFF2, HS6ST3, STX1B, ADD1, GRM1, BBS4, TMEM108, PDE6C,
BCL2L2, LRIT1, CDS2, GRIA3, GPR162, PPFIA3, VSNL1, TMCC1, SLC17A8, TNRC6C, CDK5R2, UNC13C, CCDC177, CNTNAP5, APBB1, NAT16, TMEM59L, GBA2, GUCA1C, KLHL8, ANKRD17, CPLX3, MTMR7, PPM1E, RP5-1187M17.10,
ZNF385B, SYNGR3, KCNC2, CFC1, LAMP5, DRD5, FGF12, RP11-554D14.2, IQSEC1, KCNH7, PPP1R3F, KCNA2, NXPH3, PNMA8B, SLC25A12, CYTH1, RETREG3, PVALB, LRTM2, VOPP1, CHRNA2, CALY, MARCHF9, TUSC2, GAD1,
EPB41L3, GRIN1, CYGB, KCNJ10, CNGB1, PCDHGC4, JMJD1C, PROX1, C1QL2, ZNF33A, SLC12A5, PRR35, SV2A, BEX5, GOLGA2P1, RET, CABP1, SLC17A7, LGALSL, KCNA1, RTBDN, LINGO1, PLCD4, TRAC, SYNJ1,
USP2, TOMM70, MT3, ATCAY, VPS37A, KLHL11, ARHGEF11, NCOA2, FAM161B, SEMA3E, NRL, MAPK4, CHST8, RGS7, VAMP2, SLITRK2, KCNB1, KRT222, VWC2, WNK2, ALMS1, B3GAT1, KAT5, TTC3P1, CX3CL1

Transcription factor: CAMTA1 (calmodulin binding transcription activator 1)
